Organism: Mus musculus
Source: Alliance of Genome Resources curated wild-type expression
Aspect: anatomical structure

Genes expressed here (12):
- 9530018H14Rik (RIKEN cDNA 9530018H14 gene): (TS21, RNA in situ) PMID:26633036
- Bmp2 (bone morphogenetic protein 2): (TS21, RT-PCR) PMID:20034107
- Bmp4 (bone morphogenetic protein 4): (TS21, RT-PCR) PMID:20034107
- Bmp6 (bone morphogenetic protein 6): (TS21, RT-PCR) PMID:20034107
- Bmp7 (bone morphogenetic protein 7): (TS21, RT-PCR) PMID:20034107
- Gdf5 (growth differentiation factor 5): (TS21, RT-PCR) PMID:20034107
- Hoxd13 (homeobox D13): (TS21, RNA in situ) PMID:24161848
- Rara (retinoic acid receptor, alpha): (TS21, immunohistochemistry) PMID:9240560
- Rarg (retinoic acid receptor, gamma): (TS21, immunohistochemistry) PMID:9240560
- Sox9 (SRY (sex determining region Y)-box 9): (TS21, RNA in situ) PMID:20034107; (TS21, RT-PCR) PMID:20034107
- Stc1 (stanniocalcin 1): (TS21, RNA in situ) PMID:11691643
- Wnt5a (WNT family member 5A): (TS21, RNA in situ) PMID:24161848

Structure: carpus pre-cartilage condensation
Identifier: EMAPA:17724
Parent terms: is a hand pre-cartilage condensation; part of hand mesenchyme
